Organism: Homo sapiens
Source: Harmonizome dataset COSMIC Cell Line Gene CNV Profiles
Set type: cell line
Association: gene-cell line associations by copy number variation of gene across cell lines
Measurement: copy number variation by microarray

High copy number (8):
SYNRG DDX52 HNF1B MYNN TERC ACTRT3 EGFEM1P MECOM

Low copy number (4):
OR4C11, KLHL4, ZNF737, ZNF826P

Gene set: JHH-1
cell line derived from liver (Cancer Cell Line Encyclopedia)
